Organism: Mus musculus
Source: TFLink, small-scale evidence

Targets (1):
- Runx2 (runt related transcription factor 2): inferred by curator [TRRUST]; PMID 29087512, 21381079

Transcription factor: Hdac4 (histone deacetylase 4)
